CSF2RA
Homo sapiens, Harmonizome dataset Pathway Commons Protein-Protein Interactions

colony stimulating factor 2 receptor, alpha, low-affinity (granulocyte-macrophage). The protein encoded by this gene is the alpha subunit of the heterodimeric receptor for colony stimulating factor 2, a cytokine which controls the production, differentiation, and function of granulocytes and macrophages. The encoded protein is a member of the cytokine family of receptors. This gene is found in the pseudoautosomal region (PAR) of the X and Y chromosomes. Multiple transcript variants encoding different isoforms have been found for this gene, with some of the isoforms being membrane-bound and others being soluble. [provided by RefSeq, Jul 2008] (NCBI Entrez Gene Database, 1438)

Link: http://www.ncbi.nlm.nih.gov/gene/1438
Set type: interacting protein
Association: protein-protein associations from low-throughput or high-throughput protein-protein interaction data
Measurement: association by data aggregation

Genes (27):
AKT1, AKT2, AKT3, CHUK, CSF2, CSF2RB, DAPP1, HRAS, IKBKB, JAK2, KIT, KRAS, LYN, NRAS, PDPK1, PIK3R1, PLEKHA1, PLEKHA2, PRKACA, PRKACB, PRKACG, RPSA, SDC2, STAT1, STAT3,
STAT5A, STAT5B
